Neuron, White matter
Homo sapiens, CellMarker 2.0

Cell Ontology: CL:0000540
Papers: Altered human oligodendrocyte heterogeneity in multiple sclerosis. Nature 2019 (PMID 30747918)
Tissue: White matter
Condition: normal

Marker genes (2):
- GABRB2 (gamma-aminobutyric acid type A receptor subunit beta2): experiment (PMID 30747918)
- SNAP25 (synaptosome associated protein 25): experiment (PMID 30747918)
